Organism: Homo sapiens
Source: Enrichr library DisGeNET
Set type: genes associated with a disease
Resource: https://www.disgenet.org

Genes (30):
- APOB (apolipoprotein B)
- LDLRAP1 (low density lipoprotein receptor adaptor protein 1)
- CREG1 (cellular repressor of E1A stimulated genes 1)
- USF1 (upstream transcription factor 1)
- LPL (lipoprotein lipase)
- VLDLR (very low density lipoprotein receptor)
- MYD88 (MYD88 innate immune signal transduction adaptor)
- PREP (prolyl endopeptidase)
- ABCG8 (ATP binding cassette subfamily G member 8)
- ABCA1 (ATP binding cassette subfamily A member 1)
- MSRA (methionine sulfoxide reductase A)
- TLR4 (toll like receptor 4)
- LMNA (lamin A/C)
- CYP7A1 (cytochrome P450 family 7 subfamily A member 1)
- CCL2 (C-C motif chemokine ligand 2)
- PTGS2 (prostaglandin-endoperoxide synthase 2)
- PAEP (progestagen associated endometrial protein)
- PON1 (paraoxonase 1)
- ABCG5 (ATP binding cassette subfamily G member 5)
- CETP (cholesteryl ester transfer protein)
- MIR19B1 (microRNA 19b-1)
- AGT (angiotensinogen)
- PCSK9 (proprotein convertase subtilisin/kexin type 9)
- LCAT (lecithin-cholesterol acyltransferase)
- PTPN22 (protein tyrosine phosphatase non-receptor type 22)
- APOE (apolipoprotein E)
- LDLR (low density lipoprotein receptor)
- ACE (angiotensin I converting enzyme)
- CRP (C-reactive protein)
- APOA5 (apolipoprotein A5)

Gene list: Atherosclerosis of aorta
